Organism: Rattus norvegicus
Source: Rat Genome Database disease ontology annotations
Evidence codes: ISO sequence orthology

Genes annotated directly (2):
- Pdha1: ISO from ClinVar PMID:10375397
- Pdhx: ISO from ClinVar PMID:25741868

Disease: Pyruvate Dehydrogenase E1 Alpha Deficiency
Identifier: DOID:9000982
Synonyms: Lactic Acidemia, Thiamine Responsive; pyruvate decarboxylase
Parent terms: is a pyruvate decarboxylase deficiency; is a lactic acidosis
